Organism: Mus musculus
Source: CellMarker 2.0
Tissue: Embryo
Condition: normal

Marker genes (3):
- Apob (apolipoprotein B): experiment (PMID 30840884)
- Cubn (cubilin): experiment (PMID 30840884)
- Mia2 (MIA SH3 domain ER export factor 2): experiment (PMID 30840884)

Cell type: Visceral endodermal cell, Embryo
Papers: Single-Cell RNA-Seq Reveals Cellular Heterogeneity of Pluripotency Transition and X Chromosome Dynamics during Early Mouse Development. Cell reports 2019 (PMID 30840884)
